# GOBP_NEGATIVE_REGULATION_OF_INSULIN_SECRETION_INVOLVED_IN_CELLULAR_RESPONSE_TO_GLUCOSE_STIMULUS

Organism: Mus musculus
Source: MSigDB 2026.2.Mm, GO biological process

negative regulation of insulin secretion involved in cellular response to glucose stimulus

Members (26):
- Hmgcr (3-hydroxy-3-methylglutaryl-Coenzyme A reductase)
- Pde4c (phosphodiesterase 4C, cAMP specific)
- Ucp2 (uncoupling protein 2 (mitochondrial, proton carrier))
- Adra2a (adrenergic receptor, alpha 2a)
- Mup2 (major urinary protein 2)
- Mup5 (major urinary protein 5)
- Crhr2 (corticotropin releasing hormone receptor 2)
- Epha5 (Eph receptor A5)
- Klf7 (Kruppel-like transcription factor 7 (ubiquitous))
- Pde1c (phosphodiesterase 1C)
- Jagn1 (jagunal vesicle mediated transporter 1)
- Tbc1d1 (TBC1 domain family, member 1)
- Map4k4 (mitogen-activated protein kinase kinase kinase kinase 4)
- Nmur1 (neuromedin U receptor 1)
- Ndufaf2 (NADH:ubiquinone oxidoreductase complex assembly factor 2)
- Mup3 (major urinary protein 3)
- Pim3 (Pim3, proto-oncogene, serine/threonine kinase)
- Eny2 (ENY2 transcription and export complex 2 subunit)
- Ptpmt1 (protein tyrosine phosphatase, mitochondrial 1)
- Pde8b (phosphodiesterase 8B)
- Pde3b (phosphodiesterase 3B, cGMP-inhibited)
- Nmu (neuromedin U)
- Mup1 (major urinary protein 1)
- Fkbp1b (FK506 binding protein 1b)
- Mup11 (major urinary protein 11)
- Mup4 (major urinary protein 4)

Exact source: GO:0061179
